GO term: plasma membrane phospholipid scrambling
Species: Xenopus tropicalis
Database: Gene Ontology annotations
Description: The movement of a population of phospholipid molecules from one leaflet of the plasma membrane bilayer to the opposite leaflet, resulting in loss of lipid asymmetry and surface exposure of phosphatidylserine (PS) and phosphatidylethanolamine (PE).
Identifier: GO:0017121
Synonyms: PL scrambling
Parent terms: is a plasma membrane organization; is a phospholipid translocation
Child terms with annotated genes: calcium activated phospholipid scrambling (5); phosphatidylserine exposure on apoptotic cell surface (4)
Aspect: biological process
Evidence codes: IBA biological aspect of ancestor; IEA electronic annotation

Genes annotated directly (1):
- LOC101731311 (phospholipid scramblase 1-like): acts upstream of or within, IEA

Genes annotated directly: acts upstream of or within, IEA | involved in, IBA (8):
- LOC100489081 (phospholipid scramblase 2)
- LOC100497953 (uncharacterized LOC100497953)
- LOC116409852 (phospholipid scramblase 1-like)
- plscr1 (phospholipid scramblase 1)
- plscr2 (phospholipid scramblase 2)
- plscr3 (phospholipid scramblase 3)
- plscr4 (phospholipid scramblase 4)
- plscr5 (phospholipid scramblase family member 5)

Further genes annotated to more specific terms (9):
- LOC101732476 (anoctamin-9)
- xkr8 (X-linked Kx blood group related 8)
- xkr4 (XK related 4)
- xkr7 (X-linked Kx blood group related 7)
- LOC101732542 (anoctamin-9-like)
- LOC100490855 (anoctamin-9)
- xkr6 (X-linked Kx blood group related 6)
- ano9 (anoctamin 9)
- ano6 (anoctamin 6)
